RFX6 (regulatory factor X6)
Homo sapiens, ChEA3 tissue library, prostate

Content: genes co-expressed with the factor in samples of this tissue

Co-expressed genes (300):
OR52E4, UBE3AP2, FMR1NB, NPFFR2, OR52Q1P, RBM20, NSMCE2, NFYAP1, QRSL1P1, OR52E7P, AC018442.1, OR8D1, OR8B3, OR11J5P, OR8B8, OXR1, STS, COX6C, PNMA5, OR52T1P, KB-1396H2.2, TRGV10, WASHC5, SLC10A5, OR52B5P,
OR52E5, CT45A6, AP004289.2, MTATP6P31, ATP2B3, SPATA31C2, OR52E8, OR8B12, OR8D2, ASTN1, CDH10, OR8B4, RIDA, POLR2K, OR56A4, RGS22, CH507-236L23.4, RP11-345K9.3, OR52N4, AP004289.1, AP004290.1, OR56A1, CT45A5, OR52N1, RPL7P23,
CLEC7A, TMEM207, POP1, AACSP1, OR52N2, NNAT, OR56A5, GRIK4, VPS13B, UBR5, MTCO3P31, ZNF726, MAPK9, RP1-272E8.2, RP11-32A1.2, OR8B10P, HTR2A, ZSCAN5B, RP11-747I9.1, ATP8B5P, OLFM5P, DEFB125, BST2, SPINK5, DNAH8,
CTB-16J4.1, CWH43, CH507-154B10.3, RP11-337C18.4, NXPE1, ZNF560, MTREX, SQLE, RPL30, OR51B3P, AL022344.2, ACSM1, STK3, RP11-382A20.1, ARHGAP18, OR8C1P, LRP12, GOLPH3, KCNS2, MED30, OR52U1P, LIMS1, RP11-198M15.1, USP24P1, TRGC2,
GAGE12C, GAGE12D, RNF139, C2orf78, TMEM87A, MBNL2, NKX6-3, RP11-467M13.3, AC010731.6, CFAP69, PHF2P2, TRGVB, DDX53, UBQLNL, FASTKD2, MEP1A, CCDC138, RP13-238N7.2, MTCYBP20, UGT1A10, SPAG1, OR8B2, SPESP1, RP11-44N12.4, NDUFA10,
AGXT2, SCN2A, RP11-1E11.2, MDH1B, RIMBP3B, TRIM35, PHF3, SYCP2, SLITRK2, RP11-497J7.4, TSBP1, ZNF680, RP5-1121H13.1, MRPL57P7, CASP8, RSAD2, ZNF738, TMEM65, AC078899.3, EIF4BP4, RP11-299H22.3, IFT57, PRNT, OR52E6, RP11-552E4.3,
RIGI, TRPM6, MTCO1P8, RP11-790J24.2, SDCBPP2, SAMD9, MTND4P13, ARHGAP28, TRPC7, CLPX, SVOPL, RP11-69H14.9, UGT1A13P, OR6K5P, GYPB, MTCO2P31, SCML2P1, PRL, ANKRD66, MTND4P8, GABRR3, OR2A5, RP11-959I15.1, MAPRE1P3, PABPC1P6,
CLDN8, OR7E100P, RP11-359H3.1, AC093166.1, AC013429.4, HTR3C, DEFT1P, MTCO1P5, TERF1P5, EMC3-AS1, CFAP144P2, RP13-347D8.7, CMPK2, RP11-12N13.1, RP11-424I3.1, SPATA31D1, GRAMD1C, RP11-148O7.2, TRBV7-7, AC100821.1, FRMPD2, HTR1E, TRBJ2-3, AC125634.1, IGKV2D-30,
MTCO1P29, TRGVA, CTD-2290C23.1, CLPSL1, MRPL9P1, RPL7L1P8, YR211F11.2, RP5-1003J2.4, RP11-492M19.3, TRGJP1, AC024162.2, RP11-87N24.1, KB-1073A2.1, RP1-66H9.1, CTD-2182N23.1, DDX60, RP1-153P14.3, ZNF700, RP11-311H10.7, NDUFS1, RP11-101E19.7, RP11-541E12.1, SPCS2P3, BOLA3P4, TUBB3P1,
RP11-274B21.5, RP11-132M7.2, AC093084.1, CTD-2278B20.1, RANBP3L, RP11-578O24.2, TOP2B, PPEF1, ZFAND1, SLC6A18, RPL23AP7, AC005237.2, PCDHB3, BOLA2P3, PHKG1P2, RPS3AP14, RP11-43P8.2, MYB, CICP10, AC083822.2, RP11-350G8.4, RP3-329A5.1, POM121L4P, SUB1, LYPD2,
OR52N5, CCNB3, DEFA1, HMGB1P17, HCRTR2, TRBV7-8, HNRNPA1P22, THUMPD2, RRM2B, CTB-152G17.5, RP5-1047A19.6, METTL8P1, KRT8P30, RP11-208G20.3, SSMEM1, RPSAP43, NANOGP9, OR52N3P, TRH, RP4-778K6.1, CTC-451A6.5, RP11-1396O13.1, TATDN1, PPP1R2B, IGKV5-2,
RP11-458I4.2, RP11-241J12.1, RP11-61G24.1, RP11-62G11.1, IFIH1, DNAJC19P8, RP11-53M11.5, ARL4AP2, AC018738.2, OR11J2P, MX1, B3GALNT2P1, NARS1P2, GOLGA8CP, PARP9, RP1-97D16.1, MORC1, WDR41, SLC10A5P1, NDRG3, BMP6, RP11-485M7.1, CTD-2571E19.3, MRPL42P2, MROH2B
